Organism: Homo sapiens
Source: Enrichr library Rare Diseases AutoRIF ARCHS4 Predictions
Set type: genes associated with a disease
Resource: https://amp.pharm.mssm.edu/geneshot/

Genes (200):
PPP1R12C, PDGFRB, KIAA0930, EPAS1, TNIP1, VSIG4, NINJ1, TBC1D9B, PPARD, MRC2, ATRN, NAGLU, CHPF2, PSAP, RNH1, ARHGEF17, MYH9, TOLLIP, MYO1C, TBC1D2B, ITGB5, MGAT4B, NACC2, ARL8A, RRAS,
NBL1, SMPD1, RALGDS, CD81, TTYH3, CYP27A1, GAS7, TNFRSF1A, GRINA, CENPB, ZDHHC5, APLP2, CD163, BCL3, TP53INP2, CUEDC1, PNPLA6, PDXK, CYFIP1, CTSD, SASH1, SEC61A1, C1QC, TRIM8, APOE,
ZBTB47, TGOLN2, LRP10, SLC15A3, TLN1, RP11-295K3.1, CSRP1, CIC, LAMB2, ARHGEF2, ZC3H7B, SH3PXD2A, RXRA, INF2, CTSB, CD68, CD14, TNS1, PLEKHO2, ISY1-RAB43, ITPK1, ARAP1, TSPAN4, LRP1, HEXB,
CAMTA2, SLC12A4, SIRPA, WDR81, TAOK2, PI4K2A, MGAT1, SLC39A7, MAPKAPK2, GSN, SLC38A10, ARHGEF10L, METRNL, SPSB1, TMBIM1, PLD3, EMILIN2, CLPTM1, FURIN, TFE3, NDST1, ARHGAP31, AGPAT3, SBNO2, GNS,
MMP14, KIF1C, ZBTB4, LAMP1, BOK, PLXND1, USF2, SORBS3, RAPGEF1, RRBP1, TOM1, CTIF, TOM1L2, PXDC1, RAB7B, OGFR, FAM20C, SELENON, TMEM127, CLCN7, BCL2L2, GAK, MAP7D1, CAPNS1, CD63,
MVP, MAP4, LASP1, PLXNB2, TNS2, NCOR2, ABCD1, GNB2, WBP2, MRAS, PRKACA, ANXA11, SPHK1, PFKFB3, NUCB1, SQSTM1, SDF4, PLEKHM2, NFE2L1, TNS3, CLIP2, GRN, CSF1R, HDLBP, RAB5C,
MINK1, GNAI2, PIP5K1C, HTRA1, TIMP2, ZSWIM8, ACADVL, TMEM63B, CTSA, SLCO2B1, IL13RA1, ENG, ABR, TPP1, ABHD12, CDC42BPB, C1QA, CTSZ, SKI, SLC66A2, ATXN7L3, STAB1, MAN2B1, DNAJC5, FOSL2,
SNX33, ACP2, TPCN1, MYO9B, AKT1, MGLL, FCGRT, ACP5, SNX9, RASSF4, ZCCHC24, H6PD, DAB2IP, DNAJB2, CD151, C1R, WDR1, NIBAN2, GAA, CHMP4B, ARHGEF11, CDC50A, SCAF1, CEBPB, MTSS2

Set: Hereditary cerebral hemorrhage with amyloidosis
